microRNA set: GO0046332 smad binding
Species: Mus musculus
Database: miEAA, miRWalk GO mature

microRNAs (40):
- mmu-miR-149-5p
- mmu-miR-136-5p
- mmu-miR-196a-5p
- mmu-miR-9-5p
- mmu-miR-7b-5p
- mmu-miR-1a-3p
- mmu-miR-34b-5p
- mmu-miR-18a-5p
- mmu-miR-30e-5p
- mmu-miR-425-5p
- mmu-miR-324-3p
- mmu-miR-132-3p
- mmu-miR-297a-5p
- mmu-miR-301b-3p
- mmu-miR-200a-3p
- mmu-miR-20a-5p
- mmu-miR-340-5p
- mmu-miR-541-5p
- mmu-miR-26a-5p
- mmu-miR-23b-3p
- mmu-miR-181a-5p
- mmu-miR-29b-3p
- mmu-miR-24-3p
- mmu-miR-758-3p
- mmu-miR-19b-3p
- mmu-miR-27b-3p
- mmu-miR-29a-3p
- mmu-mir-132
- mmu-miR-106b-5p
- mmu-miR-93-5p
- mmu-miR-145a-5p
- mmu-miR-210-3p
- mmu-miR-17-5p
- mmu-miR-15a-5p
- mmu-miR-140-5p
- mmu-miR-190a-5p
- mmu-miR-124-3p
- mmu-miR-122-5p
- mmu-let-7b-5p
- mmu-miR-455-3p
